# Lordsdale virus capsid protein (gene: orf2)

Organism: Homo sapiens
Source: Enrichr library Virus-Host PPI P-HIPSTer 2020
Set type: human proteins that interact, or are predicted to interact, with a virus or viral protein
Resource: http://phipster.org/

Genes (54):
VCAM1, LILRB1, YWHAQ, SFN, YWHAB, EGFR, STAT1, UBC, TRIM21, RELA, BAG3, BRCA1, GRB2, MSN, STAT3, YWHAE, TARS1, ATM, ARHGEF4, CUTA, B2M, ERBB3, SRC, YWHAG, SUMO2,
PSMB9, HLA-DMA, ENO1, GRK2, SQSTM1, NFKB1, PSMB6, PIK3R1, THBS1, APP, CTNNB1, KIR3DS1, CDK2, LILRB2, ITGA4, LGALS1, YWHAH, TERF2, HLA-A, EZR, NPM1, CD8A, AP2A1, ERBB2, FN1,
SUMO1, YWHAZ, UBD, TERF1
